# (+)-Cannabidiol

Organism: Homo sapiens
Source: Probes & Drugs

Targets (4):
- CNR1 (cannabinoid receptor 1): biochemical pActivity 6.08
- CNR2 (cannabinoid receptor 2): biochemical pActivity 6.69
- FAAH (fatty acid amide hydrolase): biochemical pActivity 4.2
- TRPV1 (transient receptor potential cation channel subfamily V member 1): cellular pActivity 5.5
